# SB207710

Organism: Homo sapiens
Source: DSigDB
Evidence: ChEMBL activity

Targets (1):
- HTR4 (5-hydroxytryptamine receptor 4)
